Organism: Homo sapiens
Source: Enrichr
Each entry lists genes read from a pathway figure of a published paper.

## PMC6136992 F2
Genes: SHH, SMO, INPP5E, GPR161, SUFU, EVC2

## PMC7854028 F3
Genes: BCR, BAX, PTEN, ABL1, HIF1A

## PMC7752511 F1
Genes: BMP4, BMP2, FGF21, FGF10, MSC, CD24, CD34

## PMC7903655 F2
Genes: CCR2, IL4R, CCL12, ARG1, CCL5, STAT6, CCL2, CCR5

## PMC7116063 F7
Genes: FLCN, RHEB, SESN2, NPC1, SLC38A9, CASTOR1, RILP, MTOR

## PMC7758837 F1
Genes: AR, PRKN, PINK1, LAG3, GBA1, GDNF, LRRK2, SNCA

## PMC8068170 F1
Genes: RHOA, JUN, APC, LRP6, LRP5

## PMC3621568 F1
Genes: ATF2, SMAD3, SMAD2, JUN, SMAD4, SMURF1, SRF

## PMC7869011 F4
Genes: RARS1, RBP4, RBP1, RDH10, RARB, RARA, LRAT, RXRG

## PMC7376907 F1
Genes: UVRAG, ATG101, MTOR, ATG5, ATG13, OPTN

## PMC7275785 F1
Genes: PLP2, PTEN, RAC1, MET, GRB2, HES1, MTOR

## PMC5247472 F1
Genes: DBP, PTH, CYP27B1, CYP24A1, CYP2R1, FGF23

## PMC7378193 F7
Genes: MYL5, CEBPB, MYO1B, IFI27, IFNG, MYO18B

## PMC2902148 F1
Genes: NRP1, NRP2, PIGF, VEGFC, VEGFB

## PMC7497849 F3
Genes: SRC, KLF13, CCL5, CCL4, CCL3, HIF1A, CCR5

## PMC7215321 F3
Genes: CASP8, CYLD, RIPK3, TRADD, FADD, MLKL, RIPK1

## PMC7386875 F1
Genes: ACE2, TF, FURIN, TRF, TMPRSS2, ICAM1

## PMC7102569 F1
Genes: MAVS, IRF3, BAX, CGAS, BID, TLR3

## PMC4496101 F1
Genes: ENDOG, HTRA2, BAX, FADD, BID

## PMC7599682 F2
Genes: STAT3, MAK, MTOR, EGFR, VTN

## PMC6895606 F1
Genes: MECR, PPCS, LIAS, PPCDC, COASY

## PMC7237193 F7
Genes: PIGQ, PC, TH, PCX, ECH1, CP, HADH, GPI

## PMC3405333 F11
Genes: ATF2, ATE1, MAX, TRAF6, SRF, TNF, TRAF2, ELK1

## PMC7643190 F1
Genes: EGF, APC, MAK, BRAF, KRAS, MTOR, EGFR

## PMC7285711 F3
Genes: SHOX2, RB1, TFDP1, THRAP3, CCNE1, CCNH

## PMC7547689 F5
Genes: PGBD2, CPO, NR1I3, ALAD, CA1, UROD, UROS, PGBD1

## PMC8042267 F3
Genes: IL17A, IL6, CD4, IL23R, IL17F

## PMC7968373 F1
Genes: MRAS, SPRED1, NF1, PPL, GRB2, SHOC2, CBL, LZTR1

## PMC7317062 F1
Genes: LATS2, LATS1, TAFAZZIN, NF2, NF1, EGFR, JAK1

## PMC7982480 F1
Genes: CAT, WNT3A, UCP2, BAX, WNT1

## PMC6167191 F5
Genes: CXCR1, CDK5, MEGF10, MERTK, EPHA4

## PMC7897195 F2
Genes: SFRP2, APC, FZD5, LRP6, LRP5

## PMC2963177 F2
Genes: TGFB1, SMAD3, PPM1A, SMAD2, SRC, SMAD4, EGFR

## PMC7152733 F2
Genes: MMP13, COMP, MMP3, MMP9, HIF1A

## PMC7865543 F3
Genes: SRC, BMP1, LOX, HIF1A, LOXL1, LOXL2

## PMC6526899 F2
Genes: CERS4, CAND1, OSBPL6, CAD, PKIA, RORA, GANC

## PMC3514827 F1
Genes: VDR, APC, ID1, ID2, TCF4, DKK1

## PMC7216265 F3
Genes: GLS2, ME2, ME1, GLS, SIRT3, OGDH

## PMC2878746 F1
Genes: RET, SRC, ARTN, PSPN, NRTN, FRS2

## PMC6525084 F3
Genes: TBP, NR1I4, LCK, CA2, TRAF2, NLK


Collection: PFOCR Pathways 2023
